Organism: Homo sapiens
Source: Enrichr library DisGeNET
Set type: genes associated with a disease
Resource: https://www.disgenet.org

Genes (57):
MTOR, KDM1A, DTNBP1, PPM1G, CHRNA7, TSNAX-DISC1, MDK, SYNGAP1, NR4A2, SRR, GRIN1, ZIC2, SHANK3, ZNF521, TDO2, MAP2K7, SNAP25, CNR1, SLC6A3, MBP, ZDHHC8, PLCB1, MAP6, CPLX2, AKT1,
NCSTN, KDM5C, AVPR1A, RELN, CTSC, SRGAP3, NOS1, NRXN1, MAGI2, YWHAH, YWHAZ, CHST3, MAP3K8, ATM, TCF4, TAAR1, APOE, HTR2A, PTGS2, CSMD1, GNAS, BECN1, GSK3B, ASH2L, DISC1,
SP4, SLC6A1, LRRTM1, ACTR3, PPP3R1, BACE1, SULT1E1

Gene set: SCHIZOPHRENIA 1 (disorder)
